GO term: phosphatidylinositol 3-kinase complex, class III, type II
Species: Drosophila melanogaster
Database: Gene Ontology annotations
Description: A class III phosphatidylinositol 3-kinase complex that is involved in vacuolar protein sorting (VPS) via endosomes. In budding yeast, this complex consists of Vps30p, Vps34p, Vps38 and Vps15p.
Identifier: GO:0034272
Parent terms: is a phosphatidylinositol 3-kinase complex, class III
Aspect: cellular component
Evidence codes: IBA biological aspect of ancestor; IEA electronic annotation

Genes annotated directly (4):
- Atg6 (Autophagy-related 6): part of, IBA
- Vps15 (Vacuolar protein sorting 15): part of, IBA
- Uvrag (UV-resistance associated gene): part of, IBA
- Pi3K59F (Phosphatidylinositol 3-kinase 59F): part of, IBA; IEA
